regulation of B cell apoptotic process
Rattus norvegicus, Gene Ontology annotations

Any process that modulates the frequency, rate, or extent of B cell apoptotic process.

Identifier: GO:0002902
Parent terms: is a regulation of lymphocyte apoptotic process
Regulates: regulates B cell apoptotic process
Child terms with annotated genes: negative regulation of B cell apoptotic process (23); positive regulation of B cell apoptotic process (5); regulation of mature B cell apoptotic process (5)
Aspect: biological process
Evidence codes: ISO sequence orthology

Genes annotated directly (2):
- Lyn (LYN proto-oncogene, Src family tyrosine kinase): involved in, ISO
- Pten (phosphatase and tensin homolog): acts upstream of or within, ISO

Further genes annotated to more specific terms (28):
Mir20b, Aurkb, Myc, Cd44, Mir19b1, Hsh2d, Ormdl3, Mir363, Bcl10, Mir93, Ada, Mir106b, Mif, Mir106a, Foxp1, Mir92a2, Irs2, Cd24, Mir19b2, Fnip1, Slc39a10, Mir17, Bax, Cd74, Il2,
Il10, Noc2l, Mir92a1
